C9orf153 (Homo sapiens): relations recorded in curated interaction databases

C9orf153 interacts with CFAP206 (IntAct/BioGRID) [PMID 32296183].